Organism: Homo sapiens
Source: Enrichr library ARCHS4 Kinases Coexp
Set type: genes whose expression correlates most with the named gene across public RNA-seq samples
Resource: http://amp.pharm.mssm.edu/archs4

Genes (299):
A1CF, A2M, ABCC2, ABCC6P1, ACIN1, ACOX1, ACSL4, ACSL5, ACTR2, ADCY7, ADGRG6, AFP, AGFG1, AGFG2, AGMAT, AGT, AHNAK, AHR, AHSG, AKAP13, ALB, AMBP, ANO6, APOA2, APOH,
APOL6, APOM, ARFGEF2, ARHGAP30, ASGR1, ASGR2, ASXL1, ASXL2, ATM, ATP11A, ATP11B, ATRN, ATXN1L, ATXN7, BIVM-ERCC5, BPIFB2, C2, C2orf72, C3, C5, CAB39, CAST, CD302, CD46, CEMIP2,
CFI, CHST15, CNOT1, CNOT11, COL27A1, CP, CPD, CPPED1, CTDSP1, CTDSP2, CTSS, CYBB, CYLD, CYTH1, DCAF8, DDX17, DENND4B, DHRS2, DHX38, DIAPH1, DNAJC13, DNM2, DOCK2, DOCK8, DPP4,
DPYD, DQX1, DTX3L, DUSP9, EFCAB14, EGLN1, EHBP1L1, ELP1, EML4, ENTPD5, ERAP1, ERBIN, ESYT2, ETS1, EVI2B, F11, F2, F5, FABP1, FAM120A, FGFR4, FGG, FGL1, FGL2, FILIP1L,
FMO5, FNDC3B, GBP2, GIMAP8, GK, GLUD1, GNA13, GPC3, GSR, GVINP1, HDLBP, HECTD1, HGD, HIVEP2, HLF, HNF4A, HNMT, HSD17B11, HYAL1, IGF2, IGF2R, IGFBP1, IL13RA1, IL18RAP, IL6R,
IL7R, ILRUN, INTS15, IQGAP1, ISY1-RAB43, ITIH2, ITIH3, ITPR2, ITSN2, JAK1, KDM2A, KDM7A, KHNYN, KLF13, KLF3, LASP1, LCP1, LNPEP, LPGAT1, LPIN2, LRRC37BP1, LRRK2, LYST, MAN1A1, MAN2A1,
MAP3K1, MAP3K2, MAP3K3, MAPK14, MARF1, MATK, MATN3, MBNL1, MBNL2, MBNL3, MBOAT4, MCL1, MGAT4A, MIA2, MLLT6, MPEG1, MSN, MST1P2, MTTP, MUC13, N4BP1, NBR1, NCKAP1L, NCOA4, NIBAN1,
NKD1, NOMO1, NOMO2, NOP9, NOTUM, NR1H4, NR5A1, NUFIP2, OGT, PAH, PARP4, PBX2, PCGF5, PCNX1, PEG3, PHKA2, PI4K2B, PICALM, PLA2G12B, PLAC8, PLD1, PLXNC1, PPP6R1, PPTC7, PRKAA1,
PROC, PTBP3, PTPRC, PTPRJ, RALGAPA2, RALGAPB, RAPGEF1, RASSF5, RBL2, RELN, RNF128, RNF149, RNF169, ROCK2, RP11-404G16.2, RP11-407N17.3, RP11-488L18.4, RPL23AP42, RPS6KA1, RRBP1, SAMHD1, SEC23A, SELENOP, SEMA4G, SEPTIN9,
SERPINA1, SERPINA11, SERPINA5, SERPINA7, SERPIND1, SERPINF2, SETX, SLC12A6, SLC16A12, SLC17A9, SLC39A14, SLC5A9, SLC6A6, SLC7A6, SLK, SMCHD1, SMCR8, SMG1, SMLR1, SNTB1, SOAT2, SORL1, SOS2, SP1, SP3,
SPG11, SPOPL, SSH2, STAT5B, STAT6, STK4, STRN, SUN2, SUPT6H, TAB3, TBC1D8, TCEA3, TCP11L2, TEP1, TF, TFAMP1, TGFBR2, TGFBR3, TGOLN2, TLN1, TLR1, TLR4, TLR8, TM9SF4, TMCC1,
TMED5, TMEM123, TMEM181, TMEM45B, TPT1, TRANK1, TRAPPC10, TRIM25, TRIP12, UBE3C, UBP1, UBR4, UGGT1, UGT2B10, UHMK1, USP24, UTRN, VIL1, VPS13A, VPS13C, VPS13D, WDR26, WIPF1, ZZEF1

Gene set: RPS6KA3 human kinase ARCHS4 coexpression
